autosomal dominant nonsyndromic deafness 85
Saccharomyces cerevisiae S288C, Alliance of Genome Resources disease annotations

An autosomal dominant nonsyndromic deafness that has material basis in heterozygous mutation in the USP48 gene on chromosome 1p36.

Identifier: DOID:0070605
Synonyms: Deafness, autosomal dominant 85; DFNA85; HEARING LOSS, AUTOSOMAL DOMINANT 85
Parent terms: is a autosomal dominant nonsyndromic deafness
Evidence codes: IEA electronic annotation

Associated genes (1):
- UBP10 (ubiquitin-specific protease UBP10): implicated via orthology, IEA based on USP48 (Hsa)
